# severe congenital neutropenia 6

Organism: Danio rerio
Source: Alliance of Genome Resources disease annotations
Evidence codes: IEA electronic annotation

A severe congenital neutropenia that has material basis in homozygous or compound heterozygous mutation in the JAGN1 gene on chromosome 3p25.3.

Associated genes (2):
- jagn1a (jagunal vesicle mediated transporter 1a): implicated via orthology, IEA based on JAGN1 (Hsa)
- jagn1b (jagunal vesicle mediated transporter 1b): implicated via orthology, IEA based on JAGN1 (Hsa)

Identifier: DOID:0112134
Synonyms: autosomal recessive severe congenital neutropenia due to JAGN1 deficiency; SCN6; severe congenital neutropenia 6, autosomal recessive
Parent terms: is a severe congenital neutropenia; is a autosomal recessive disease
